macrothrombocytopenia and granulocyte inclusions with or without nephritis or sensorineural hearing loss
Homo sapiens, GenCC gene-disease validity submissions

Identifier: MONDO:0015912

Genes (1):
- MYH9 (myosin heavy chain 9): definitive (autosomal dominant, ClinGen) PMID:9390828 PMID:15339844; strong (autosomal dominant, Labcorp Genetics (formerly Invitae)) PMID:11023810 PMID:12792306; supportive (autosomal dominant, Orphanet); definitive (autosomal dominant, G2P) PMID:10973259 PMID:25077172; 1 more
